GO term: Ctf18 RFC-like complex
Species: Dictyostelium discoideum
Database: Gene Ontology annotations
Description: A heptameric complex related to replication factor C, which loads the DNA polymerase processivity factor proliferating cell nuclear antigen (PCNA) onto DNA and plays a vital role in chromosome cohesion. In Saccharomyces the subunits are known as Ctf18p, Rfc2p, Rfc3p, Rfc4p, Rfc5p, Dcc1p, and Ctf8p.
Identifier: GO:0031390
Synonyms: Ctf18-RFC; Ctf18-RLC; RFC (Ctf18)
Parent terms: is a nuclear protein-containing complex; part of chromosome
Aspect: cellular component
Evidence codes: IBA biological aspect of ancestor; IEA electronic annotation

Genes annotated directly (2):
- DDB_G0271400 (hypothetical protein): part of, IEA; IBA
- DDB_G0287975 (hypothetical protein): part of, IEA
